NADPH phosphatase activity
Macaca mulatta, Gene Ontology annotations

Catalysis of the reaction: NADPH + H2O = NADH + hydrogenphosphate.

Identifier: GO:0102757
Parent terms: is a phosphatase activity
Aspect: molecular function
Evidence codes: IEA electronic annotation

Genes annotated directly (1):
- NOCT (nocturnin): enables, IEA
